# ZNF121 (zinc finger protein 121)

Organism: Homo sapiens
Source: ChEA3 tissue library, innate immunity
Content: genes co-expressed with the factor in samples of this tissue

Co-expressed genes (300):
ZNF562 LCLAT1 ZNF26 FAM228B TFAP4 YAF2 NOPCHAP1 XRCC2 MMS22L PUS7L GPALPP1 ZNF70 CDKL5 ZNF891 FLVCR1 RPAP2 KIAA1328 AFG2A ASB3 ZNF431 USP8 WDPCP ZNF493 ZNF37A GUSBP3
METTL8 TMEM212 ADAM32 ZNF850 MGA ABCC9 CYP3A5 MPV17L GDPGP1 ZC3H8 FRK KLRD1 C15orf40 AC004813.1 CFAP54 MCF2L2 RAD54L2 SULT1B1 MIPOL1 MGAT4C ORC6 ASTN2 NEDD4 NOL9 XPNPEP3
ZNF8 ZNF480 CYB5R5 SLC35A3 TFDP2 CNOT7 TBC1D8B FAM241A ZNF83 KPNA5 GABPB2 ZNF829 GSTO2 ORC4 ZNF426 CFAP69 CCDC122 LRRC37A RBM28 SPINK9 ZBTB8B SLC35D4 ZNF791 RPS6KA5 HSD17B2
ADAMTSL3 CFAP92 RP11-124L9.2 RP11-111M22.2 SLC25A16 GSDMB TMEM45A KCNB1 HNRNPA1P54 RASEF TRIM73 CHST6 KIR3DX1 DMAC2L FANCD2 ZNF587 PGM5P2 SLC27A5 TTLL5 TYRO3 TRIM72 PLPP2 RNFT2 COG8 DNASE1
TOGARAM2 CYP46A1 C2CD3 NPFFR1 SCLY MYLK3 FSIP2 ZNG1C ZBTB25 ATP10B ANKRD36BP2 FGF13 SENP5 CA5A AAK1 HEPACAM ATAD3C POTEC TAF8 NEK5 PIAS2 PCDHB1 CCDC169 ZBTB8A WDR43
PGBD4 MAB21L3 ZNF37BP HERC2P8 HTN1 WHAMMP2 LYRM7 TRMT9B C4orf36 ELAPOR1 ZNF383 RP11-38O23.4 EFHC1 ALG14 CNOT2 ZNF397 FAM221A FBXO15 MRPL42 WDR90 ZNF268 SMAD2 GRAMD4P3 ZC3H11D EFCAB12
HERC2P5 EML6 MTO1 NEUROD1 ZSCAN30 ZNF527 ODF2L SLC3A1 SHOX DRC8 REXO1L1P SLC24A2 SCAND2P WTIP COL28A1 NMD3 YIPF4 TRIM59 KCNJ15 PLAG1 APOOL SUZ12P1 RP11-307A17.2 CEP41 PDP2
MANSC1 RAD51D AKR1B15 SLX4IP MIX23 SPATA17 ERBB3 RP11-358L22.2 PPP1R13L SLC9A4 C2orf81 PRKAR2A NAALADL2 ZNF544 SACK1F MTRFR WFDC1 SPP2 GEMIN6 CFAP107 RAD51C TRIML2 MPLKIP GYG2P1 SAG
SPIRE2 PDZD8 TRIM41 RP5-994D16.11 ZNF765 ZNF546 NOS1 EXPH5 LETM1 CHST12 SLC30A7 CA5B RIMS2 NAPG NANOG SHISA2 GCNT3 ETFBKMT OPHN1 NPIPB4 SCRG1 ABRAXAS1 GTF2IRD2 EYA1 SCYL3
GPLD1 GOLGA2P5 PEX26 SKINT1L SERTAD4BP Z97634.3 BTBD9 SLC35E3 CCDC125 HERC4 CMSS1 CTD-2062F14.2 U2AF1L4 ZNF557 ZNF280B FBXL18 PTGR3 PROSER3 SLC13A5 ZNF774 ARID5B EFCAB11 COL8A1 ORC2 KCNE4
AC006509.7 GJD2 MDM4 MARVELD2 ZNF490 BRWD1 AGO3 ANKS1B CCDC30 SRGAP1 CNNM2 RBM22P2 ZNF793 ARHGEF26 PLD5 ZNF442 DNAL1 EEF1A1P31 LIPH ZNF506 MOGAT3 MARCKSL1P2 CHAF1B TMEM182 CNDP1
DPP6 KCNJ6 SIX3 CRPPA CPEB1 RP5-928E24.4 AC004386.4 AC008565.1 CCDC144A PTEN CTD-2521M24.4 BMPR1B CLSPN IRAK1BP1 KLB PCDHA5 PRSS27 RP11-324H7.1 SPTLC3 LMOD3 INPP5F MORC4 AP4S1 SPATA6L SHH
